etv6
Homo sapiens, Harmonizome dataset GeneRIF Biological Term Annotations

ets variant 6. This gene encodes an ETS family transcription factor. The product of this gene contains two functional domains: a N-terminal pointed (PNT) domain that is involved in protein-protein interactions with itself and other proteins, and a C-terminal DNA-binding domain. Gene knockout studies in mice suggest that it is required for hematopoiesis and maintenance of the developing vascular network. This gene is known to be involved in a large number of chromosomal rearrangements associated with leukemia and congenital fibrosarcoma. [provided by RefSeq, Sep 2008] (NCBI Entrez Gene Database, 2120)

Set type: biological term
Association: gene-biological term associations from literature-supported statements describing functions of genes
Measurement: association by literature curation

Genes (9):
ETV6, ABL1, IL3, FGFR3, GSX2, KAT5, IKZF1, MDS2, RUNX1
